# Adaptor protein complex 3 (AP3)

Organism: Drosophila melanogaster
Source: FlyBase gene groups

Members (4):
or, cm, g, rb

Identifier: FBgg0000136
Parent terms: subgroup of Adaptor protein complexes (AP)
